FruR iModulon
Pseudomonas aeruginosa PAO1, iModulonDB, dataset precise411

Regulator: LldR or FruR
Function: Fructose and mannose metabolism/Pentose phosphate pathway
Category: Carbon Source Utilization
Overlap with the known regulon: precision 45%, recall 62%
Method: independent component analysis of an RNA expression compendium
Expression variance explained: 0.15%

Member genes:
- PA2264: hypothetical protein [Secondary metabolites biosynthesis, transport, and catabolism]
- PA2265: gluconate dehydrogenase [Amino acid transport and metabolism]
- PA2289: hypothetical protein [Inorganic ion transport and metabolism]
- gcd (PA2290): glucose dehydrogenase [Carbohydrate transport and metabolism]
- PA2323: glyceraldehyde-3-phosphate dehydrogenase [Energy production and conversion]
- PA3559: nucleotide sugar dehydrogenase [Cell wall/membrane/envelope biogenesis]
- fruA (PA3560): PTS system fructose-specific transporter subunit IIBC [Carbohydrate transport and metabolism]
- fruK (PA3561): 1-phosphofructokinase [Coenzyme transport and metabolism]
- fruI (PA3562): PTS system fructose-specific transporter subunit FruI [Carbohydrate transport and metabolism]
- lldP (PA4770): L-lactate permease [Energy production and conversion]
- lldD (PA4771): L-lactate dehydrogenase [Energy production and conversion]
